microRNA set: response to ethanol (GO:0045471)
Species: Homo sapiens
Database: miEAA, GO Annotations indirect mature

microRNAs (155):
hsa-miR-4667-3p, hsa-miR-5196-3p, hsa-miR-5699-5p, hsa-miR-6840-3p, hsa-miR-3941, hsa-miR-1912-3p, hsa-miR-1-3p, hsa-miR-92a-2-5p, hsa-miR-4769-3p, hsa-miR-125b-5p, hsa-miR-3924, hsa-miR-603, hsa-miR-6832-5p, hsa-miR-1265, hsa-miR-30c-1-3p, hsa-miR-3180-5p, hsa-miR-93-3p, hsa-miR-411-5p, hsa-miR-3928-3p, hsa-miR-17-3p, hsa-miR-6795-3p, hsa-miR-6077, hsa-miR-4762-3p, hsa-miR-6134, hsa-miR-3665,
hsa-miR-3914, hsa-miR-342-3p, hsa-miR-4691-5p, hsa-miR-6515-3p, hsa-miR-136-5p, hsa-miR-5010-3p, hsa-miR-2116-3p, hsa-miR-6858-3p, hsa-miR-6769b-3p, hsa-miR-1276, hsa-miR-3192-5p, hsa-miR-6788-5p, hsa-miR-5581-5p, hsa-miR-190a-3p, hsa-miR-3915, hsa-miR-583, hsa-miR-216b-5p, hsa-miR-6873-3p, hsa-miR-514b-5p, hsa-miR-362-3p, hsa-miR-4767, hsa-miR-3160-5p, hsa-miR-1199-5p, hsa-miR-525-5p, hsa-miR-4753-3p,
hsa-miR-500a-5p, hsa-miR-218-5p, hsa-miR-6791-5p, hsa-miR-6878-5p, hsa-miR-148a-5p, hsa-miR-7515, hsa-miR-520a-5p, hsa-miR-1291, hsa-miR-3154, hsa-miR-6820-5p, hsa-miR-1277-5p, hsa-miR-297, hsa-miR-4763-3p, hsa-miR-501-5p, hsa-miR-26b-5p, hsa-miR-92a-3p, hsa-miR-9500, hsa-miR-3184-3p, hsa-miR-378a-5p, hsa-miR-515-5p, hsa-miR-3691-3p, hsa-miR-373-5p, hsa-miR-1295b-5p, hsa-miR-2355-5p, hsa-miR-4297,
hsa-miR-197-3p, hsa-miR-1470, hsa-miR-30c-2-3p, hsa-miR-335-5p, hsa-miR-6849-3p, hsa-miR-6873-5p, hsa-miR-483-3p, hsa-miR-4766-5p, hsa-miR-6867-5p, hsa-miR-1908-5p, hsa-miR-615-5p, hsa-miR-125a-3p, hsa-miR-4469, hsa-miR-16-5p, hsa-miR-6817-3p, hsa-miR-484, hsa-miR-6749-3p, hsa-miR-1228-3p, hsa-miR-4267, hsa-miR-6751-3p, hsa-miR-4303, hsa-miR-6800-3p, hsa-miR-4497, hsa-miR-532-3p, hsa-miR-377-3p,
hsa-miR-5011-5p, hsa-miR-6770-5p, hsa-miR-6731-5p, hsa-miR-567, hsa-miR-7704, hsa-miR-378a-3p, hsa-miR-616-5p, hsa-miR-670-3p, hsa-miR-6787-5p, hsa-miR-3679-5p, hsa-miR-3614-3p, hsa-miR-126-3p, hsa-miR-329-3p, hsa-miR-1207-5p, hsa-miR-1304-3p, hsa-miR-371b-5p, hsa-miR-3183, hsa-miR-4292, hsa-miR-6775-3p, hsa-miR-663a, hsa-miR-6742-5p, hsa-miR-511-3p, hsa-miR-8085, hsa-miR-3925-5p, hsa-miR-3123,
hsa-miR-1179, hsa-miR-6792-3p, hsa-miR-4768-5p, hsa-miR-657, hsa-miR-519e-5p, hsa-miR-8485, hsa-miR-495-5p, hsa-miR-5189-3p, hsa-miR-4710, hsa-miR-4482-5p, hsa-miR-6806-5p, hsa-miR-216a-5p, hsa-miR-4723-3p, hsa-miR-4257, hsa-miR-1185-5p, hsa-miR-6502-3p, hsa-miR-192-3p, hsa-miR-6887-3p, hsa-miR-6807-5p, hsa-miR-542-5p, hsa-miR-6833-3p, hsa-miR-5589-3p, hsa-miR-196a-5p, hsa-miR-7110-3p, hsa-miR-3130-5p,
hsa-miR-873-5p, hsa-miR-223-5p, hsa-miR-130b-5p, hsa-miR-206, hsa-miR-519d-5p
